# 7-methylguanosine mRNA capping

Organism: Schizosaccharomyces pombe
Source: Gene Ontology annotations
Aspect: biological process
Evidence codes: IBA biological aspect of ancestor; IDA direct assay; IEA electronic annotation; IGI genetic interaction; TAS traceable author statement

The sequence of enzymatic reactions by which the mRNA 5' cap structure, an inverted 7-methylguanosine linked via a 5'-5' triphosphate bridge (m7G(5')ppp(5')X) to the first transcribed residue, is added to a nascent transcript. Additional methylation can occur on the ribose sugars of the first and second nucleotides adjacent to the m7G nRNA cap. These methylations are often referred to as N6,2'-O-dimethyladenosine (m6,2A) and N6,2'-O-dimethylguanosine (m6,2G), respectively.

Genes annotated directly (4):
- rpb1 (DNA-directed RNA polymerase II subunit Rpb1): involved in, TAS PMID:19328067
- pcm1 (mRNA 5'-cap (guanine-N7-)-methyltransferase Pcm1): involved in, IGI with UniProtKB:P32783 PMID:10347220; IEA; IBA
- pct1 (RNA 5'-triphosphatase): involved in, IDA PMID:12455993; IBA
- ceg1 (mRNA guanylyltransferase Ceg1): involved in, IDA PMID:12455993; IEA; IBA

Identifier: GO:0006370
Synonyms: 5' mRNA capping; 5'-end mRNA processing; mRNA capping
Parent terms: is a mRNA processing; is a 7-methylguanosine RNA capping
